Abnormal finger flexion crease
Homo sapiens, Human Phenotype Ontology gene annotations

Anomalous flexion crease (i.e., a transverse line that crosses the skin of a finger).

Identifier: HP:0006143
Synonyms: Abnormal finger flexion creases
Parent terms: is a Abnormal finger morphology
Child terms with annotated genes: Absent dorsal skin creases over affected joints (1); Absent phalangeal crease (17); Supernumerary finger flexion crease (1)

Genes with this phenotype in their diseases (3):
- ATR (ATR checkpoint kinase): Seckel syndrome 1 (OMIM:210600)
- GDF5 (growth differentiation factor 5): symphalangism, proximal, 1B (OMIM:615298)
- WNT7A (Wnt family member 7A): Fuhrmann syndrome (OMIM:228930, frequent)

Further genes annotated to more specific terms (19):
RBBP8 MYH3 TLK2 TBX15 MET CHST11 ADAMTS15 NOG IHH HOXD13 PIEZO2 LMX1B ROR2 MASP1 TM2D3 HOXA13 COL1A2 TPM2 TNNI2
